Organism: Homo sapiens
Source: Alliance of Genome Resources disease annotations
Evidence codes: IAGP association of genotype and phenotype

Associated genes (1):
- GANAB (glucosidase II alpha subunit): implicated, IAGP

Disease: polycystic kidney disease 3
A autosomal dominant polycystic kidney disease that has material basis in autosomal dominant inheritance of mutation in the GANAB gene on chromosome 11q12.3.
Identifier: DOID:0110860
Synonyms: adult polycystic kidney disease, type 3; adult polycystic kidney disease, type III; APKD3; PKD3; polycystic kidney disease 3 with or without polycystic liver disease
Parent terms: is a autosomal dominant polycystic kidney disease
